# TOPBP1

Organism: Homo sapiens
Source: miEAA, NPInter mature

microRNAs (7):
hsa-miR-1224-3p, hsa-miR-143-3p, hsa-miR-199a-5p, hsa-miR-199b-5p, hsa-miR-4770, hsa-miR-6088, hsa-miR-7153-5p
